Organism: Homo sapiens
Source: Harmonizome dataset GAD Gene-Disease Associations
Set type: disease
Association: gene-disease associations curated from genetic association studies
Measurement: genetic association by data aggregation from genome-wide association and other genetic association studies

Genes (26):
- GAD1 (glutamate decarboxylase 1)
- PDLIM5 (PDZ and LIM domain 5)
- PIP4K2A (phosphatidylinositol-5-phosphate 4-kinase type 2 alpha)
- IL1RN (interleukin 1 receptor antagonist)
- ADM (adrenomedullin)
- NOS1 (nitric oxide synthase 1)
- PPP1R1B (protein phosphatase 1 regulatory inhibitor subunit 1B)
- NR4A1 (nuclear receptor subfamily 4 group A member 1)
- KCNN3 (potassium calcium-activated channel subfamily N member 3)
- NR4A2 (nuclear receptor subfamily 4 group A member 2)
- SYNGR1 (synaptogyrin 1)
- MTHFR (methylenetetrahydrofolate reductase)
- HSPA5 (heat shock protein family A (Hsp70) member 5)
- NR4A3 (nuclear receptor subfamily 4 group A member 3)
- NRG1 (neuregulin 1)
- DISC1 (DISC1 scaffold protein)
- PIK3C3 (phosphatidylinositol 3-kinase catalytic subunit type 3)
- COMT (catechol-O-methyltransferase)
- USP46 (ubiquitin specific peptidase 46)
- HTR3B (5-hydroxytryptamine receptor 3B)
- SLC12A6 (solute carrier family 12 member 6)
- ADCYAP1 (adenylate cyclase activating polypeptide 1)
- HTR1A (5-hydroxytryptamine receptor 1A)
- MLC1 (modulator of VRAC current 1)
- NR2E1 (nuclear receptor subfamily 2 group E member 1)
- DAOA (D-amino acid oxidase activator)

Gene set: schizophrenia; bipolar disorder
disease cluster belonging to disease group psych (Genetic Association Database)
